decreased plasma membrane hypoosmotic expansion during vegetative growth
Schizosaccharomyces pombe, PomBase single-locus phenotype annotations

A physical cellular phenotype observed in the vegetative growth phase of the life cycle in which the extent of expansion of the plasma membrane is decreased during hypoosmotic response.

Identifier: FYPO:0008455
Parent terms: is a abnormal plasma membrane during vegetative growth

Genes whose perturbation gives this phenotype (4):
- msy2 (MS ion channel protein 2): msy2delta (deletion, Other) PMID:40629316
- pil1 (lipid binding protein Pil1): pil1delta (deletion, Other) PMID:40629316
- tcb1 (tricalbin, C2 domain protein (phospholipid binding) ER-plasma membrane tethering protein Tcb1): tcb1deltaTM (partial_amino_acid_deletion, Not assayed or wild type, Other) PMID:40629316; tcb1deltaC2B (partial_amino_acid_deletion, Not assayed or wild type, Other) PMID:40629316; tcb1deltaSMP (partial_amino_acid_deletion, Not assayed or wild type, Other) PMID:40629316; 5 more
- tcb3 (tricalbin): tcb3deltaC2D (partial_amino_acid_deletion, Not assayed or wild type, Other) PMID:40629316; tcb3deltaSMP (partial_amino_acid_deletion, Not assayed or wild type, Other) PMID:40629316; tcb3deltaTM (partial_amino_acid_deletion, Not assayed or wild type, Other) PMID:40629316; 5 more
